Transcription factor: NFIX (nuclear factor I X)
Species: Homo sapiens
Database: ChEA3 tissue library, muscle
Content: genes co-expressed with the factor in samples of this tissue

Co-expressed genes (300):
TBC1D17 PDE4A NFIC PLCD3 HSPB6 CBX7 CTDNEP1 MN1 RXRA ZBTB7A POU6F1 MEF2D D2HGDH SEMA6C NATD1 DYRK1B TOB2 MAP2K7 RGMA STIM1 MLXIP CUEDC1 ZNRF1 CARM1 ABTB1
FHOD1 CAMTA2 COX6A2 CNKSR1 ZNF358 AGPAT3 CRAT ASB10 FOXO4 KLHL38 WDTC1 SELENBP1 SLC2A4RG RASA4 TRIM7 FXYD1 LBX1 DVL1 NFATC1 ASB16 PROB1 MAF1 TEF SCN1B NHERF2
SYPL2 ZBTB47 ZNF865 TESK1 FYCO1 THRA SP2 NLRX1 DMTN ARAF LRRC20 IPO13 NR1H2 ADSS1 SYNPO TLE1 DENND4B KCNA7 ARX PPP1R1A CMBL CACNG1 NEURL1 VPS4A FHL3
TOB1 RTN2 TMEM143 ZNF784 TMOD4 CACNG6 ZER1 GAMT SH2B2 MAOB AKT2 ATP2B2 MAMSTR CACNB1 MBP SPATA2 CAMK2B TBX1 DGKZ FAM50B HEXD ANKRD35 KCNT1 CLCN1 PNPLA2
RNF10 FBXO31 ZNF524 SBK1 HIF1AN LRRC14B TMEM52 TRIP10 EXOC3 ANKRD23 STAC3 PNPLA7 MYLK2 MAPT PEX5 MAU2 MLLT6 ZHX2 RASA4B PHKG1 SEMA4D OSBPL1A CHRNA10 PPM1J TRAPPC9
ART1 PACS2 DUSP26 KEAP1 ILRUN PDK2 IMPA2 CARNS1 AKT1S1 PLEKHM2 UBAC1 SLC25A28 ECH1 MAP3K10 JPH1 MYOZ3 ULK1 KCNJ12 MAP2K3 SLC48A1 SMTNL1 C10orf71 TNNC2 SHISA4 SLC29A2
CBFA2T3 TCEA3 FBXW4 NOL3 TECR FASTK TRIM54 SPTBN4 PLCD4 EEPD1 ACADS KIF1C PLPP7 CCDC92 ACHE HOXC10 CPTP DEXI PCIF1 NPEPL1 EEF1A2 PRICKLE3 RSAD1 RNF123 SSU72
PPP3CB COQ8A EHBP1L1 LDHD TMEM150A UBE2D4 NFE2L1 HSF4 TADA2B MACROD1 SCN4A CCDC97 POLL ATP2A1 MAP2K2 ATP5F1D MAPK12 USP2 USF2 SLC27A1 MYPOP CDNF DBNDD1 GPIHBP1 CIROZ
ACADVL DYNLL2 ARHGEF15 PFKFB1 TNFSF12 TCAP CHCHD10 TMEM38A RPL3L SCN4B PACSIN3 EPHX1 MYBPC2 RANBP10 MID1IP1 PYGM GPRC5B PABPC4 MLXIPL GYS1 PLEKHF1 CLEC14A ECHDC2 ST3GAL3 SGCA
TMEM94 PLA2G4F ARHGEF10L UCKL1 HADH NKAIN1 CEBPB PERM1 NPRL3 ANK1 PIP4K2B TPRG1L SLC24A3 MAF TPCN1 TOM1 BTBD6 RNF157 PEBP4 RASD2 FAM89B CHAD ASB12 BIN1 FLII
MOB2 UNKL WDR62 HCFC1R1 LMO1 METTL25B CDK11B KCNJ11 HECTD3 DBNDD2 ASB15 MAP2K5 ZNF76 RMND5B MYADML2 PRPH2 NRDC EN1 GPD1 TMEM8B ZNF341 KBTBD13 QDPR CAMK2A S100A1
KANSL3 DECR2 STBD1 GPT DUSP29 CLUH RPUSD4 SLC43A1 TLE2 SLC25A42 CLIC5 ADHFE1 FAM131B ARMH3 CALCOCO1 KANK3 SOX18 SIRT3 GID4 FBXW5 TNNI2 CNNM4 BHLHE41 STAT5B FOXJ2
